# Lsm2-8 complex (GO:0120115)

Organism: Mus musculus
Source: miEAA, GO Annotations indirect mature

microRNAs (14):
mmu-miR-495-3p, mmu-miR-1192, mmu-miR-767, mmu-miR-5125, mmu-miR-337-3p, mmu-miR-27a-3p, mmu-miR-3058-5p, mmu-miR-5123, mmu-miR-802-5p, mmu-miR-27b-3p, mmu-miR-3966, mmu-miR-673-5p, mmu-miR-770-5p, mmu-miR-425-5p
